# ZNF385A (zinc finger protein 385A)

Organism: Homo sapiens
Source: ChEA3 tissue library, circulatory
Content: genes co-expressed with the factor in samples of this tissue

Co-expressed genes (300):
NLGN3 AOC2 PYY2 SHFL CLASRP USP36 NHLH1 FBRS BCAN CDC42EP1 PML NCOR2 ANO7L1 GDF15 SLC5A11 HPX UNC5CL ZC3H3 ACR TRIM14 FUT7 IRF7 SLC25A28 HGFAC PPAN-P2RY11
SMTNL1 STX1A SP110 SLC8A2 SRMS RAPGEFL1 CRTC2 IL4I1 FBXO6 AMH ISG15 AC005077.14 OVGP1 TECTA TICAM1 OR7E115P ERN1 HERC5 DHX58 VWA3A RSAD2 CMPK2 ZNF316 HSD17B3 REM2
EPHA2 CYP21A1P HELZ2 MC5R OASL ATP2B3 TEKT1 PARP10 SQSTM1 IFIT1 IFIT3 GRINA OSGIN1 NEURL3 PLCH2 RELA MIA-RAB4B ETV7 FAM194C MX1 KCTD13 SHISA5 ZYX OGFR AC068134.10
C17orf100 OAS1 ZNF319 RP1-102E24.6 MX2 SNAPC1 AKAP17A USP18 IFIH1 NLRP9 BICRA ZNF628 IFI6 RIPOR1 ARTN GET4 LRCH4 ZNF296 DCLRE1CP1 FBXO39 PNPT1 EPSTI1 N4BP1 BRPF3 OLFM5P
SURF6 UNC93B1 FRS3 SP6 LLNLR-304A6.2 IFIT5 DENND4B GAK RP4-641G12.3 CLDN6 GABRR2 ALX3 LRSAM1 IFIT2 OAS3 OAS2 SNAPC4 HERC6 OR2K2 ELL SLC15A3 RP11-2C24.5 CACNA2D4 AP5Z1 GMEB2
ZNF425 SMIM23 ZNF777 RARA RP11-250H24.2 RP11-330H6.5 RIGI GNAT1 KRTAP5-2 CEACAM20 GNG3 SF1 ARHGAP39 UBQLNL RRH KMT2B ZNF598 SETD1A TBKBP1 MATN1 EPHA8 C16orf96 IFITM1 PITPNM2 DASS-161H22.6
RTP4 GRIK4 HPS1 PRKD2 RNF114 CHKB-CPT1B VPS37C PYY STRN4 SLC12A7 SAFB2 SLC9A8 RP11-793I11.1 HSD3B2 GJB5 PATL1 GTPBP1 NAPA RHBDD3 CAPN15 MED26 THEMIS2 LY6G6C SUPT5H PTPN23
PRCC EMC6 RBCK1 SERPINF2 LY6E TLR9 ZNF213 RP11-460E7.8 AMIGO3 FNDC8 ZC3H18 REXO1 LBX2 GJB4 TRPM1 CSNK1D GAPDHP45 GOLGA8H NXF5 NR1D1 TSSK5P CLDN15 MAJIN GAL3ST1 TEKT5
TRIM25 FOSL1 TMIE BNIP5 GPN2 PEAR1 DTX3L CTD-2521M24.13 DDX60L PRICKLE3 PLSCR1 RPS20P23 CYP1A1 PISD NPBWR1 IFITM3 SAP130 LRIT3 MGRN1 ANKRD24 PRR22 MPL PARP12 MTSS2 PRKXP1
SLC6A13 SCAMP4 ZNF512B STOML1 ZSWIM9 RP11-113K21.3 DUSP8 OLIG2 RP11-476C8.2 AGAP6 ACHE NFKBIB ZNF592 CHERP MYD88 CEL CNKSR1 YJEFN3 CDRT4 ARL8A AP3D1 MAU2 IL15RA TRIM26 CORO7-PAM16
TBC1D10B SP2 PPRC1 CNP ARL14 HGS DRICH1 ATXN2L GARIN1A GH1 FAM186B ZDHHC11 ATG2A ENDOU RDH12 GOLGA8K IFI27 CCDC154 PPP1R15A SIN3B RP11-694I15.7 CNOT3 CEP170B NDUFA5P8 SRRM2
ZNF865 ZNF783 RP11-195E2.1 CACNG6 EEFSEC LRRC3C CSRNP1 PRSS3P4 AFF3 MIER2 PARP9 SRC KIFC3 SCNN1D INTS15 ACTMAP TFE3 EGFL7 ZNF335 CACTIN POU4F3 FHL3 PNPLA2 C11orf91 LRRC71
